Organism: Homo sapiens
Source: miEAA, NPInter precursor

microRNAs (1):
- hsa-mir-24-1

microRNA set: NONHSAG055371
